Relations of Homo sapiens GUCY1B1 in MSigDB transcription factor motif sets, through Pathway Commons

GUCY1B1 has its expression controlled by SP1; TCF3; ZEB1.